Organism: Caenorhabditis elegans
Source: Alliance of Genome Resources curated wild-type expression

Genes expressed here (4):
- mab-5 (Homeobox protein mab-5): (Nematoda Life Stage, in situ reporter) PMID:1363090
- egl-18 (Putative transcription factor egl-18): (Nematoda Life Stage, in situ reporter) PMID:11532911
- elt-6 (Transcription factor elt-6): (Nematoda Life Stage, in situ reporter) PMID:11532911
- ten-1 (EGF-like domain-containing protein;Teneurin-1;Tox-GHH domain-containing protein): (Nematoda Life Stage, in situ reporter) PMID:15936327

Structure: ABprppppap
embryonic cell
Identifier: WBbt:0006439
Parent terms: is a embryonic cell
